# primary autosomal recessive microcephaly 24

Organism: Mus musculus
Source: Alliance of Genome Resources disease annotations
Evidence codes: IEA electronic annotation

A primary autosomal recessive microcephaly that has material basis in homozygous mutation in the NUP37 gene on chromosome 12q23.

Associated genes (1):
- Nup37 (nucleoporin 37): implicated via orthology, IEA based on NUP37 (Hsa)

Identifier: DOID:0051035
Synonyms: MCPH24
Parent terms: is a autosomal recessive primary microcephaly
